Set: PMC4982433 F3
Species: Homo sapiens
Database: Enrichr library PFOCR Pathways 2023
Study: PMC4982433
Set type: genes read from a pathway figure of a published paper
Resource: https://pfocr.wikipathways.org/

Genes (12):
- EGFR (epidermal growth factor receptor)
- EZH2 (enhancer of zeste 2 polycomb repressive complex 2 subunit)
- FGFR2 (fibroblast growth factor receptor 2)
- HGF (hepatocyte growth factor)
- KMT2A (lysine methyltransferase 2A)
- KMT2C (lysine methyltransferase 2C)
- MET (MET proto-oncogene, receptor tyrosine kinase)
- MTOR (mechanistic target of rapamycin kinase)
- PDK1 (pyruvate dehydrogenase kinase 1)
- PTCH1 (patched 1)
- RAF1 (Raf-1 proto-oncogene, serine/threonine kinase)
- SMO (smoothened, frizzled class receptor)
